Androgen insensitivity syndrome_Fibroblast_GSE3871
Homo sapiens, Harmonizome dataset GEO Signatures of Differentially Expressed Genes for Diseases

Study: GSE3871
Link: http://www.ncbi.nlm.nih.gov/geo/query/acc.cgi?acc=GSE3871
Set type: disease perturbation
Association: gene-disease associations by differential expression of gene following disease perturbation
Measurement: gene expression by microarray

Increased expression (300):
IL12B, TRPM1, PIGN, ANKH, MAGT1, CYP19A1, EAF1, MORF4L2, ELAC1, UROD, RBMX2, LAMB2, ZFP36L2, SLC35A3, FAM13B, EFNA4, ZC3H11A, GTF2A2, SUGT1, PPP1R2, NR5A2, BBX, VWA3B, SMARCA5, HSPA13,
GGN, TPM3, SMARCC2, LSM11, SMG6, SPRING1, MBOAT1, RWDD2A, NDRG2, CRTAP, PRC1, PDK3, CELF1, PITPNM2, GATA4, SPP1, TTC22, PCBP1, PPEF2, ACTR2, CATSPER2, LOC284072, RAB6A, WFIKKN1, HDAC4,
SPTLC3, GDF10, DYNLT1, NARF, ST3GAL6, BBS9, RASL11A, REG1A, RWDD4, MS4A5, MRTFA, SCAPER, ITSN1, SLC20A1, CD40, NOC3L, PCSK1N, SMAD9, ELOF1, LTBP3, DTL, FCHO1, TNFRSF14, PLG, RILP,
OGFR, FEZ2, XRN1, FAM117B, TMCC1, COBLL1, RNF114, CDH19, ZW10, DCAF4, SLC16A7, ADRA1B, PSD, KLHL18, CCDC9B, RIOX2, CHLSN, NT5M, ZNF235, TRAPPC10, OTUB2, DDX3X, CGNL1, PSMD8, RNF166,
USF1, C1orf115, IGHM, CA6, INTS6, TNFSF12-TNFSF13, ATXN3, TSHR, KTN1, PPP2R2D, TEX55, SLITRK1, ARPC2, PPP6R2, RASAL1, DHFR2, SCN9A, SDHB, MIA2, ERCC5, ARF1, GDI1, TMX1, LOC285740, ULK1,
CAMK2B, SCYL2, ABCC11, KRT36, ACOT12, PDHB, SYMPK, FEZF2, POSTN, KDM3A, IARS1, THAP3, PEF1, ADAMTS15, SERPINB1, ZBTB33, P3H1, STRA8, BAALC, EFCAB13, CHODL, KMO, NICN1, SLC35B3, SRGAP2,
TANC2, TNFRSF12A, KRT81, SAYSD1, ARID3A, ADGRE4P, PTEN, KCNN3, PPARGC1B, ARPP19, NPR1, CRACDL, KIF3B, SALL1, ADAMTS3, ANXA4, DHCR7, RPL37A, DISP2, FAAH, NEUROG3, HMGCR, VCAN, AGTPBP1, IMP3,
MFAP4, AKAP10, G6PC3, ZFC3H1, DYNLL1, DBT, ZNRF3, NDUFA3, MED21, RSRC1, MRPL22, EDN3, CLN8, PRPF8, LDLRAP1, DPH2, RPL18A, TEX14, CDC42EP1, APCS, APOM, NXPE1, LLGL2, VSIG8, TAF1A,
H19, TPGS2, POLG, FHIP2A, ZFAND4, TAS2R16, BMAL2, CYP4X1, NAT10, RAB31, PARG, WAC, KATNB1, ZNF395, HDAC8, GABRG2, NEUROG2, CBLL2, IFT88, EPHA2, DYM, PDE6A, DNAH7, ZNF138, STRADA,
MTNR1A, DNAJC7, DNAH5, SEZ6L, HUNK, CFL1, SBF2, SNURF, SETX, TSPAN15, DEF6, SYNE2, REXO4, KNG1, TNF, LITAF, ZNF444, TMX2, CCL4, CRYAA, H1-8, LOXL4, PPP3CB, ZNF318, ACTR10,
RAB11A, OTOP2, LAP3, MAP2, ACKR5, RNASEL, ALDH1L1, S100A5, FYB2, CTXN2, TOP1, FGD6, SLC25A44, TBC1D16, SEMA4A, C1D, FAM171A1, RPL37P3, ZNF43, ZNF880, ANKRD17, POU4F1, MYO6, ZNF219, NFE2,
LOC101928761, TAPT1, TP53INP1, RGS10, FCRLA, ARID4B, SSR3, CIAPIN1, YWHAZ, MXD1, CCL18, BMAL1, C4A, ASB4, PRKAR2A, NIBAN1, EIF3H, CCT6A, C22orf39, CHRM4, PURB, ZNF77, ANGPTL7, ATP6V0D2, ECE2

Decreased expression (300):
DCAF15, SIPA1L1, ASB9, ELMO2, COL5A3, PITPNC1, SF3A3, GNPTAB, ESR1, STAP2, C1orf105, MEG3, CYP4F2, HEMK1, LEPROTL1, LINC02716, MMRN1, CSF2RB, ILF2, ZNF48, OTOP1, APOB, GNB4, ARC, MRPL45,
SELENOW, VAMP1, ZNF501, TPRKB, IKBKG, LTO1, TUBB6, ETFB, CSF1R, CCL13, CLIP4, TXNL4A, SELENBP1, LDAF1, WDFY4, TRIM59, KCNH2, LMNB2, ODF2L, THTPA, TCIRG1, CRABP2, MDN1, DCP1A, DCTN3,
KCTD1, FAM91A1, ARPC3, LRRC39, ZSCAN4, SYNDIG1, LAS1L, ZNF462, NFU1, FGF18, RAB7B, EIF4E2, SARS2, MAP3K2, BSN, SH2D2A, TP63, RNMT, TAS1R3, SON, TNFSF8, TMPRSS11F, DCX, OSBPL8, MYL2,
TMEM51, ENAM, ODC1, IL32, PIK3R3, MRPS27, NOL11, THADA, ACE2, GGA3, GATAD1, UST, NSD3, ZBTB39, PFKL, SHE, PCSK6, ACTR8, CTSS, PLCD3, CSRP1, CANT1, GPR173, PLK1, CYP2C8,
CD52, RHBDD2, ITGA2, MRTFB, SH3YL1, ANK1, FUNDC2, ZNF148, FKBP5, TIPRL, MPG, ACAD9, CIDEC, NIPAL2, CCNL2, SHC4, SLC25A43, PYGO2, ZNF655, ABLIM3, CSNK1D, OR8H1, ARL8A, LOXL3, RDX,
SOCS5, ATP5MC2, CCNG1, GABRA2, NSMCE1, AFG3L2, CASQ1, SEL1L, H4C1, SP110, TOP3B, ZMYM6, SSPOP, AKR1B1, CHID1, ARHGAP29, KCNG4, COL4A1, VLDLR, UGDH, ZWINT, LIPT1, LCE4A, PSEN1, BCL7C,
TMEM14A, MRGPRX3, KCNQ2, CES2, CD79B, CFAP418, FBXW2, CORO7, PRODH2, ENTPD1, CDKN2B, TRAF1, BNIP1, CR1L, IGF1R, PPT1, COL4A5, AS3MT, LTBR, THOC6, SDF2L1, NAV3, FAM133B, ZNF367, FAM110B,
ABCC2, YARS2, NCF4, RRAD, CAV1, ALX1, CCDC57, FAT3, PDE8B, ADIPOR2, TNFRSF19, RUNX3, ABI2, KRT18, OTOF, TUFT1, CYB561, RTN4RL1, CHCHD2, MOB3B, KDELR2, COX11, ACSS1, ZNF546, RESP18,
TAGLN3, PEX16, TCOF1, CPN2, TRIOBP, ITGAD, NEIL2, ZFP36L1, PDE8A, SEPTIN3, ASGR1, POLR3H, AP3S1, LEFTY2, CLIP2, BTF3, RTRAF, SULT1A3, TMC1, CBFB, EPM2AIP1, CD151, NUBP2, PIP4K2C, ACADSB,
UGT2B7, PRPSAP2, SLC35A1, GZMM, PGCKA1, ZDHHC20, PRPS1, TTYH2, CUL9, DIO1, AGT, IL22RA1, LRRC17, ALDH1A2, HLA-DPB2, GSTA3, GDAP1, OGFOD1, PIN4, OR2W1, KRT8, FITM1, AMELY, PNPLA3, CCT4,
HMBS, ATM, GLUD1, ACTB, ARL6IP5, DENND2A, GMDS, MOCOS, TINAG, ANTXR1, ISG20L2, BIN1, SLC38A5, MAPK4, UTRN, ZMYND19, SH2D3C, RASSF8, ZNF782, ACY3, LSM12, PUM2, FECH, LINC00517, C1orf50,
FGFR1OP2, IFNA4, CD109, AK4, STK4, PDIA3, TBCA, FAM107B, DPEP3, ZNF831, UFD1, KLHL32, PLIN5, BMP6, TCN2, SSR1, NIP7, CLK1, CDKL3, CYP4F11, DUSP13B, ATCAY, PLEKHG7, PRKCZ, HERC1
